# focal segmental glomerulosclerosis 8

Organism: Mus musculus
Source: Alliance of Genome Resources disease annotations
Evidence codes: IEA electronic annotation

A focal segmental glomerulosclerosis that has material basis in an autosomal dominant mutation of the ANLN gene on chromosome 7p14.2.

Associated genes (1):
- Anln (anillin, actin binding protein): implicated via orthology, IEA based on ANLN (Hsa)

Identifier: DOID:0111133
Synonyms: ANLN-related condition; FSGS8
Parent terms: is a autosomal dominant disease; is a focal segmental glomerulosclerosis
